Organism: Rattus norvegicus
Source: Rat Genome Database, Mammalian Phenotype annotations

Genes whose perturbation gives this phenotype (1):
- Edaradd (EDAR associated via death domain): PMID:22013926

Phenotype: abnormal molar cusp morphology
any structural anomaly of an elevation or mound on the crown of a molar tooth making up a part of the occlusal (masticatory) surface
Identifier: MP:0030457
Parent terms: is a abnormal molar crown morphology
